Organism: Homo sapiens
Source: ChEA3 tissue library, muscle
Content: genes co-expressed with the factor in samples of this tissue

Co-expressed genes (300):
ACKR2 VWA5B1 CRX MRPS17P1 KCNG4 MOGAT3 NEK5 PTPN7 RP11-586D19.1 HAMP NANOG IZUMO1 SEC14L6 CASP16P LCN15 MS4A10 SPIB MORN3 STMND1 ANKS4B AP005901.1 ACOXL LRRC74B CFAP97D1 AMD1P4
MYCBPAP DDX25 NLRP12 CFAP74 CYP4F8 CNGB1 AL136097.1 ERICH3 DNAH9 AP006285.1 AP006285.2 UGT1A1 SDR42E1 TMPRSS11BNL MEIOC RP5-1063M23.3 KLK10 RP11-526A4.1 SLC4A5 PRR19 PDCD6IPP2 LY9 SCLY CFAP221 SPIRE2
KLRK1 PRAM1 CIBAR1P2 AC017081.1 AC017081.3 OR7E94P SGK3 SMG1P7 LINC02898 ANKRD62 STRC RP11-52B19.10 ZNF430 AC073333.1 ZNF675 SYCP1 ZNF492 PLPP2 CDC20B C2orf92 RHBG RP5-1000K24.2 CCR4 ZBTB8B GSDMA
ANKRD30B TBC1D30 TSLIG3C ZNF726 NPFFR1 VSIG1 AICDA HTRA4 ARL11 CNR2 SPP2 ZFP42 TMEM78 ZNF257 CAPS SPATA31C1 SPN MAP3K15 NWD1 SLC28A2 ADAM3A BORCS8 SCART1 PPP5D1P BCL2L15
RP11-402K9.1 PIGL RP11-192H23.4 UGT2B15 AC004813.1 FUT2 DISP2 HERC2P4 ZNF665 CYP1A2 TERB1 TAS2R4 TRAPPC2 RP11-583F2.1 BSND RP11-570L14.1 PRLHR FBXW12 TTC6 COL28A1 CTRC SLC22A20P CYP2B7P AF111168.1 ZNF208
TTC16 AC073065.3 GPR26 FFAR1 LAT2 HMGB1P39 CTC-281F24.3 TSPAN10 ZNF554 COX6B2 ZNF713 ZNF483 EPPIN ABCB9 BCAS4 BEND2 CCDC38 MEFV KIR3DX1 DNAAF1 C2orf81 XKR5 SAG ZNF429 LPAL2
HRH4 LGSN ZNF99 SVOP CCDC198 CATSPERB FAM227A CRYBB2P1 CA5A ZNF876P TSEN2 UNC79 ZNF70 GLIPR1L2 BBS5 HOATZ RP11-153I24.5 SHC4 KIF6 CLCN2 AC111200.2 HTN3 ZNF157 SACK1F AL023875.1
MCF2L2 DRAXIN GTF2IP7 KCNMB1 OTUD6A PIPSL SH2D3A LCTL RP11-47I22.4 TRMT10B ZNF826P WDR17 GRHL1 ZNF101 HINFP ATG10 HP RP1-217P22.2 RP11-566K19.12 RP11-286N22.8 CCDC27 PCDHA9 FBXO27 ITK FAM186A
PRSS27 ZNF674 RP11-15G8.1 HSD17B2 CTB-134H23.3 ZNF347 CATSPER2 LLNLF-187D8.1 AGXT CTCFL SLC4A8 CYP3A43 AC156455.2 HTR3B HERC2P5 TSSC2 CLNK HERC2P8 ZNF440 ZNF506 SLFN12L EYS AP002962.1 RP11-44F14.1 LYPD5
HCAR1 CHRNB4 WHAMMP3 KCNV1 HMGB1P8 SFXN2 PAAF1 CLEC7A ZNF382 LRRC57 IL12RB1 PDP2 CEACAM8 POU5F1B AC109486.1 ECT2L CREG2 TLR10 ZNF716 PMCHL1 ZNF26 ZNF891 CLN3 CIMIP5 FAM221A
GYG2P1 TMEM192 ZNF169 ZNF66 TMPRSS12 NMUR1 FRRS1L RINL AC105339.1 TMEM52B XKR9 ADGRE4P ASZ1 FCRL2 HELB CHST12 LA16C-431H6.6 ACBD7 RP11-749H20.3 ALG9 SLC60A1 ADH4 EFCAB5 CFHR3 ARHGEF38
MACROD2 GLRA3 ARHGAP15 SLC35E3 RNF222 RP3-403A15.5 SANBR METTL21A CD226 ORC6 KLRG1 TCEANC2 GFOD2 TCAF2 PRR27 ALOX12P2 DIRAS2 RP11-313I2.13 RP11-307A17.2 MTND2P39 OTOA SPATA31A7 DNASE1L3 CLEC2D TDRD12

Transcription factor: ONECUT3 (one cut homeobox 3)
